Disease: Hypophosphatemic Rickets, Autosomal Recessive, 1
Species: Rattus norvegicus
Database: Rat Genome Database disease ontology annotations
Identifier: DOID:9001514
Synonyms: ARHP; ARHR; ARHR1; Hypophosphatemia, Autosomal Recessive
Parent terms: is a autosomal recessive hypophosphatemic rickets
Evidence codes: ISO sequence orthology

Genes annotated directly (1):
- Dmp1 (dentin matrix acidic phosphoprotein 1): ISO from CTD; ISO from OMIM
